zeta DNA polymerase complex
Aspergillus nidulans FGSC A4, Gene Ontology annotations

A heterodimeric DNA polymerase complex that catalyzes error-prone DNA synthesis in contexts such as translesion synthesis and double-stranded break repair. First characterized in Saccharomyces, in which the subunits are Rev3p and Rev7p; a third protein, Rev1p, is often associated with the polymerase dimer.

Identifier: GO:0016035
Parent terms: is a DNA polymerase complex
Aspect: cellular component
Evidence codes: IBA biological aspect of ancestor; IEA electronic annotation

Genes annotated directly (3):
- ANIA_04789 (DNA-directed DNA polymerase zeta catalytic subunit REV3): part of, IBA; IEA
- ANIA_02163 (protein kapG): part of, IBA
- ANIA_10470 (DNA-directed DNA polymerase delta subunit POL31): part of, IBA
